Organism: Homo sapiens
Source: Harmonizome dataset GO Biological Process Annotations 2015
Set type: biological process

Genes (11):
LONP2, PEX1, PEX10, PEX12, PEX14, PEX16, PEX2, PEX26, PEX5, PEX5L, PEX7

Gene list: protein import into peroxisome matrix
The import of proteins into the peroxisomal matrix. A peroxisome targeting signal (PTS) binds to a soluble receptor protein in the cytosol, and the resulting complex then binds to a receptor protein in the peroxisome membrane and is imported. The cargo protein is then released into the peroxisome matrix. (Gene Ontology, GO_0016558)
Link: http://amigo.geneontology.org/amigo/term/GO:0016558
